Gene set: REACTOME_CILIUM_ASSEMBLY
Species: Mus musculus
Database: MSigDB 2026.2.Mm, Reactome pathways
Description: Cilium Assembly
Exact source: R-MMU-5617833

Members (205):
Tubb2b Ttbk2 Kif24 Ttc21b Wdr35 Bbs7 Cct3 Alms1 Plk4 Rab11fip3 Ift122 Ift22 Odf2 Nphp4 Dynll1 Fbf1 Kif3c B9d1 Rab11a Cep250 Bbs1 Tuba1a Cep192 Tfdp1 Ift27
Traf3ip1 Gmnc Kif17 Hdac6 Gbf1 Dync2i1 Mark4 Cep164 Haus7 Bbip1 Tubal3 Exoc2 Cep70 Akap9 Cep43 Ift70a1 Trip11 B9d2 Cdk1 Cep57 Septin2 Bbs2 Rp2 Cep135 Ift43
Tuba3a Dynlt2a1 Cep89 Arl6 Cct5 C2cd3 Tnpo1 Hsp90aa1 Kif3a Arl13b Rho Sdccag8 Nedd1 Haus8 Asap1 Pkd2 Dync2h1 Ofd1 Dynll2 Trp73 Dync2i2 Ift25 Ift46 Ift70b Grhl2
Mapre1 Dynlt2a3 Nek2 Bbs10 Mchr1 Dctn3 Ssna1 Bbs5 Grhl3 Ywhag Dync1h1 Rab3ip Dynlt2b Ttc8 Tubb3 Atat1 Dynlt5 Tuba1c Tcp1 Ift56 Tubg1 Cep76 Dctn1 Exoc3 Nde1
Gmnn Cep290 Mcidas Pkd1 Cep162 Cep41 Cnga2 Cct2 Dctn2 Tubb2a Ahi1 Ckap5 Rab8a Exoc4 Tubb4a Cep63 Sfi1 Cct4 Nphp3 Ppp2r1a Pde6d Arl3 Plk1 Arf4 Ccp110
Kifap3 Ift172 Bbs9 Wdr19 Dynlrb1 Bbs4 Tmem67 Lztfl1 Nphp1 Dync2li1 Ift81 Sstr3 Inpp5e Haus5 Cep97 Cep72 Pcm1 Cetn2 Unc119b Cdk5rap2 Tubb6 Exoc7 Prkaca Exoc5 Ift52
Haus2 Haus1 Cep83 Tubb5 Bbs12 Ywhae Ift20 Dync1i2 Kif3b Ift70a2 E2f5 Tuba1b Tuba8 Clasp1 Exoc1 Rpgrip1l Cnga4 Haus6 Prkar2b Cep131 Haus4 Mks1 Tuba3b Iqcb1 Grhl1
Tuba4a Cct8 Ift74 Tubb4b Tctn2 Sclt1 Cc2d2a Mkks Cep78 Tctn3 Tctn1 Csnk1e Ift57 Smo Cngb1 Cluap1 Tubb1 Pafah1b1 E2f4 Exoc8 Haus3 Ift80 Csnk1d Cep152 Actr1a
Ninl Ift140 Cpap Dynlrb2 Tmem216
